# primary autosomal recessive microcephaly 3

Organism: Mus musculus
Source: Alliance of Genome Resources disease annotations
Evidence codes: IEA electronic annotation

A primary autosomal recessive microcephaly that has material basis in homozygous or compound heterozygous mutation in the CDK5RAP2 gene on chromosome 9q33.

Associated genes (1):
- Cdk5rap2 (CDK5 regulatory subunit associated protein 2): implicated via orthology, IEA based on CDK5RAP2 (Hsa)

Identifier: DOID:0070286
Synonyms: CDK5RAP2-RELATED CONDITION; MCPH3
Parent terms: is a autosomal recessive primary microcephaly
